Organism: Mus musculus
Source: MSigDB 2026.2.Mm, Mammalian Phenotype Ontology

Members (17):
Bach2, Mettl6, Mettl5, Pepd, Gmds, Tmprss6, Nub1, Sik3, Abcg8, Bahd1, Prkab1, Clpp, Cog6, Gimap6, Hbs1l, Arpc1b, Dph6

Gene set: MP_ABNORMAL_MEMORY_MARKER_CD4_NEGATIVE_NK_T_CELL_NUMBER
anomaly in the number of memory-marker CD4-negative NK T cells with a CD44+ CD62L- phenotype
Exact source: MP:0013512
